Organism: Homo sapiens
Source: miEAA, miRWalk GO mature

microRNAs (247):
hsa-let-7a-5p, hsa-let-7b, hsa-let-7b-5p, hsa-let-7c-5p, hsa-let-7d-5p, hsa-let-7e, hsa-let-7e-5p, hsa-let-7f-5p, hsa-let-7g-5p, hsa-let-7i-5p, hsa-miR-1-3p, hsa-miR-100-5p, hsa-miR-101-3p, hsa-miR-103a-3p, hsa-miR-106a-5p, hsa-miR-106b-3p, hsa-miR-106b-5p, hsa-miR-107, hsa-miR-10a-5p, hsa-miR-10b-5p, hsa-miR-1180-3p, hsa-miR-122-5p, hsa-miR-1226-3p, hsa-miR-1227-3p, hsa-miR-1229-3p,
hsa-miR-1236-3p, hsa-miR-124-3p, hsa-miR-125a-5p, hsa-miR-125b-5p, hsa-miR-126-3p, hsa-miR-1260b, hsa-miR-128-3p, hsa-miR-1287-5p, hsa-miR-129-2-3p, hsa-miR-129-5p, hsa-miR-1296-5p, hsa-miR-1301-3p, hsa-miR-1303, hsa-miR-130b-3p, hsa-miR-130b-5p, hsa-miR-132-3p, hsa-miR-132-5p, hsa-miR-137-3p, hsa-miR-140-3p, hsa-miR-141-3p, hsa-miR-142-3p, hsa-miR-145-5p, hsa-miR-146a-5p, hsa-miR-146b-5p, hsa-miR-148a-3p,
hsa-miR-148a-5p, hsa-miR-148b-3p, hsa-miR-148b-5p, hsa-miR-149-3p, hsa-miR-149-5p, hsa-miR-151a-3p, hsa-miR-151a-5p, hsa-miR-155-5p, hsa-miR-15a-5p, hsa-miR-15b-5p, hsa-miR-16-1-3p, hsa-miR-16-5p, hsa-miR-17-3p, hsa-miR-17-5p, hsa-miR-181a-5p, hsa-miR-181b-5p, hsa-miR-182-5p, hsa-miR-183-5p, hsa-miR-185-3p, hsa-miR-185-5p, hsa-miR-186-5p, hsa-miR-187-3p, hsa-miR-188-5p, hsa-miR-18a-3p, hsa-miR-18a-5p,
hsa-miR-190a-5p, hsa-miR-191-5p, hsa-miR-1914-5p, hsa-miR-192-5p, hsa-miR-193a-3p, hsa-miR-193b-3p, hsa-miR-194-5p, hsa-miR-195-5p, hsa-miR-196a-5p, hsa-miR-196b-5p, hsa-miR-197-3p, hsa-miR-199b-5p, hsa-miR-19a-3p, hsa-miR-19b-1-5p, hsa-miR-19b-3p, hsa-miR-200a-3p, hsa-miR-200b-3p, hsa-miR-200c-3p, hsa-miR-203a-3p, hsa-miR-204-5p, hsa-miR-205-5p, hsa-miR-208a-3p, hsa-miR-208b-3p, hsa-miR-20a-5p, hsa-miR-20b-5p,
hsa-miR-21-5p, hsa-miR-210-3p, hsa-miR-212-3p, hsa-miR-214-3p, hsa-miR-215-5p, hsa-miR-218-5p, hsa-miR-219a-5p, hsa-miR-22-3p, hsa-miR-221-3p, hsa-miR-222-3p, hsa-miR-223-3p, hsa-miR-23a-3p, hsa-miR-23b-3p, hsa-miR-24-3p, hsa-miR-25-3p, hsa-miR-26a-2-3p, hsa-miR-26a-5p, hsa-miR-26b-3p, hsa-miR-26b-5p, hsa-miR-27a-3p, hsa-miR-27b-3p, hsa-miR-28-5p, hsa-miR-296-3p, hsa-miR-296-5p, hsa-miR-298,
hsa-miR-299-5p, hsa-miR-29a-3p, hsa-miR-29b-3p, hsa-miR-29c-3p, hsa-miR-301a-3p, hsa-miR-302a-3p, hsa-miR-302c-3p, hsa-miR-302d-3p, hsa-miR-30a-3p, hsa-miR-30a-5p, hsa-miR-30b-5p, hsa-miR-30c-5p, hsa-miR-30e-3p, hsa-miR-30e-5p, hsa-mir-31, hsa-miR-31-3p, hsa-miR-31-5p, hsa-miR-3131, hsa-miR-3196, hsa-miR-32-5p, hsa-miR-320a-3p, hsa-miR-320b, hsa-miR-320c, hsa-miR-324-3p, hsa-miR-324-5p,
hsa-miR-328-3p, hsa-miR-330-3p, hsa-miR-331-3p, hsa-miR-335-5p, hsa-miR-338-3p, hsa-miR-339-5p, hsa-miR-33a-5p, hsa-miR-340-5p, hsa-miR-342-3p, hsa-miR-342-5p, hsa-miR-345-5p, hsa-miR-346, hsa-miR-34a-5p, hsa-miR-34b-3p, hsa-miR-34b-5p, hsa-miR-34c-5p, hsa-miR-361-3p, hsa-miR-361-5p, hsa-miR-362-3p, hsa-miR-363-3p, hsa-miR-365a-3p, hsa-miR-372-3p, hsa-miR-373-3p, hsa-miR-374b-5p, hsa-miR-375-3p,
hsa-miR-376a-3p, hsa-miR-378a-3p, hsa-miR-378a-5p, hsa-miR-3943, hsa-miR-421, hsa-miR-423-3p, hsa-miR-423-5p, hsa-miR-424-5p, hsa-miR-425-5p, hsa-miR-449a, hsa-miR-449b-5p, hsa-miR-450a-1-3p, hsa-miR-454-5p, hsa-miR-455-3p, hsa-miR-483-3p, hsa-miR-484, hsa-miR-500a-5p, hsa-miR-501-3p, hsa-miR-501-5p, hsa-miR-502-3p, hsa-miR-503-5p, hsa-miR-505-3p, hsa-miR-505-5p, hsa-miR-515-3p, hsa-miR-519a-3p,
hsa-miR-519b-3p, hsa-miR-519c-3p, hsa-miR-519d-3p, hsa-miR-519e-3p, hsa-miR-520a-3p, hsa-miR-520b-3p, hsa-miR-520h, hsa-miR-542-3p, hsa-miR-572, hsa-miR-590-3p, hsa-miR-615-3p, hsa-miR-636, hsa-miR-639, hsa-miR-652-3p, hsa-miR-654-3p, hsa-miR-657, hsa-miR-663a, hsa-miR-671-5p, hsa-miR-675-5p, hsa-miR-7-5p, hsa-miR-708-5p, hsa-miR-744-3p, hsa-miR-744-5p, hsa-miR-760, hsa-miR-766-3p,
hsa-miR-769-3p, hsa-miR-769-5p, hsa-miR-874-3p, hsa-miR-877-3p, hsa-miR-877-5p, hsa-miR-885-5p, hsa-miR-9-5p, hsa-miR-92a-1-5p, hsa-miR-92a-3p, hsa-miR-92b-3p, hsa-miR-92b-5p, hsa-miR-93-3p, hsa-miR-93-5p, hsa-miR-935, hsa-miR-940, hsa-miR-941, hsa-miR-942-5p, hsa-miR-96-5p, hsa-miR-98-5p, hsa-miR-99a-5p, hsa-miR-99b-3p, hsa-miR-99b-5p

microRNA set: GO0000278 mitotic cell cycle
